Cell type: Classical monocyte, Peripheral blood
Species: Homo sapiens
Database: CellMarker 2.0
Cell Ontology: CL:0000860
Papers: A method for identification and analysis of non-overlapping myeloid immunophenotypes in humans. PloS one 2015 (PMID 25799053) | CD4 + CD25 + LAG3 + T Cells With a Feature of Th17 Cells Associated With Systemic Lupus Erythematosus Disease Activity. Frontiers in immunology 2019 (PMID 31354747) | Single-Cell Analysis of Human Mononuclear Phagocytes Reveals Subset-Defining Markers and Identifies Circulating Inflammatory Dendritic Cells. Immunity 2019 (PMID 31474513) | Single-Cell RNA Sequencing Analysis of the Immunometabolic Rewiring and Immunopathogenesis of Coronavirus Disease 2019. Frontiers in immunology 2021 (PMID 33936072) | Immunological Biomarkers of Fatal COVID-19: A Study of 868 Patients. Frontiers in immunology 2021 (PMID 34012444) | Single-cell RNA-sequencing reveals distinct immune cell subsets and signaling pathways in IgA nephropathy. Cell & bioscience 2021 (PMID 34895340) | Single-Cell Transcriptome Analysis of Chronic Antibody-Mediated Rejection After Renal Transplantation. Frontiers in immunology 2022 (PMID 35111153)
Tissue: Peripheral blood
Condition: normal

Marker genes (46):
- ALOX5AP (arachidonate 5-lipoxygenase activating protein): experiment (PMID 34895340)
- BASP1 (brain abundant membrane attached signal protein 1): experiment (PMID 34895340)
- C5AR1 (complement C5a receptor 1): reported as CD88; experiment (PMID 31474513)
- CD14 (CD14 molecule): experiment (PMID 25799053, 31354747, 31474513, 33936072, 35111153)
- CD33 (CD33 molecule): experiment (PMID 25799053)
- CD74 (CD74 molecule): experiment (PMID 34895340)
- CDKN1A (cyclin dependent kinase inhibitor 1A): experiment (PMID 34895340)
- CEACAM8 (CEA cell adhesion molecule 8): reported as CD66b; experiment (PMID 25799053)
- CXCL8 (C-X-C motif chemokine ligand 8): experiment (PMID 34895340)
- CYP1B1 (cytochrome P450 family 1 subfamily B member 1): experiment (PMID 34895340)
- DR: experiment (PMID 31354747)
- EPSTI1 (epithelial stromal interaction 1): experiment (PMID 34895340)
- FCAR (Fc alpha receptor): reported as CD89; experiment (PMID 31474513)
- FCGR3A (Fc gamma receptor IIIa): reported as CD16; experiment (PMID 25799053, 35111153)
- FCN1 (ficolin 1): experiment (PMID 35111153)
- FUT4 (fucosyltransferase 4): reported as CD15; experiment (PMID 25799053)
- GPR183 (G protein-coupled receptor 183): experiment (PMID 34895340)
- HLA-DPA1 (major histocompatibility complex, class II, DP alpha 1): experiment (PMID 34895340)
- HLA-DPB1 (major histocompatibility complex, class II, DP beta 1): experiment (PMID 34895340)
- HLA-DQA1 (major histocompatibility complex, class II, DQ alpha 1): experiment (PMID 34895340)
- HLA-DQB1 (major histocompatibility complex, class II, DQ beta 1): experiment (PMID 34895340)
- HLA-DR: experiment (PMID 25799053)
- HLA-DRA (major histocompatibility complex, class II, DR alpha): experiment (PMID 34895340)
- HLA-DRB1 (major histocompatibility complex, class II, DR beta 1): experiment (PMID 34895340)
- IFI44L (interferon induced protein 44 like): experiment (PMID 34895340)
- IFI6 (interferon alpha inducible protein 6): experiment (PMID 34895340)
- IFIT2 (interferon induced protein with tetratricopeptide repeats 2): experiment (PMID 34895340)
- IFIT3 (interferon induced protein with tetratricopeptide repeats 3): experiment (PMID 34895340)
- IFITM3 (interferon induced transmembrane protein 3): experiment (PMID 34895340)
- IL3RA (interleukin 3 receptor subunit alpha): reported as CD123; experiment (PMID 25799053)
- ISG15 (ISG15 ubiquitin like modifier): experiment (PMID 34895340)
- ITGA4 (integrin subunit alpha 4): experiment (PMID 34895340)
- ITGAM (integrin subunit alpha M): experiment (PMID 25799053)
- ITGAX (integrin subunit alpha X): experiment (PMID 25799053)
- LYZ (lysozyme): experiment (PMID 35111153)
- MX1 (MX dynamin like GTPase 1): experiment (PMID 34895340)
- PADI4 (peptidyl arginine deiminase 4): experiment (PMID 34895340)
- PLBD1 (phospholipase B domain containing 1): experiment (PMID 34895340)
- PTPRC (protein tyrosine phosphatase receptor type C): reported as CD45; experiment (PMID 34012444)
- QAS3: experiment (PMID 34895340)
- S100A12 (S100 calcium binding protein A12): experiment (PMID 34895340)
- S100A8 (S100 calcium binding protein A8): experiment (PMID 34895340)
- S100A9 (S100 calcium binding protein A9): experiment (PMID 34895340)
- VCAN (versican): experiment (PMID 35111153)
- VNN2 (vanin 2): experiment (PMID 34895340)
- XAF1 (XIAP associated factor 1): experiment (PMID 34895340)
